cellular response to zinc ion starvation
Rattus norvegicus, Gene Ontology annotations

Any process that results in a change in state or activity of a cell (in terms of movement, secretion, enzyme production, gene expression, etc.) as a result of deprivation of zinc ions.

Identifier: GO:0034224
Synonyms: cellular response to zinc ion limitation; cellular response to zinc starvation
Parent terms: is a cellular response to starvation; is a response to zinc ion starvation
Aspect: biological process
Evidence codes: IEP expression pattern; ISO sequence orthology

Genes annotated directly (17):
- Acp5 (acid phosphatase 5, tartrate resistant): involved in, IEP PMID:21893222
- Bglap (bone gamma-carboxyglutamate protein): involved in, IEP PMID:21893222
- Ctnnb1 (catenin beta 1): involved in, IEP PMID:21893222
- Ctsk (cathepsin K): involved in, IEP PMID:21893222
- Dlx5 (distal-less homeobox 5): involved in, IEP PMID:21893222
- Fos (Fos proto-oncogene, AP-1 transcription factor subunit): involved in, IEP PMID:21893222
- Igf1 (insulin-like growth factor 1): involved in, IEP PMID:21893222
- Igf1r (insulin-like growth factor 1 receptor): involved in, IEP PMID:21893222
- Insr (insulin receptor): involved in, IEP PMID:21893222
- Jun (Jun proto-oncogene, AP-1 transcription factor subunit): involved in, IEP PMID:21893222
- Mitf (melanocyte inducing transcription factor): involved in, IEP PMID:21893222
- Runx2 (RUNX family transcription factor 2): involved in, IEP PMID:21893222
- Slc39a4 (solute carrier family 39 member 4): acts upstream of or within, ISO
- Slc39a5 (solute carrier family 39 member 5): acts upstream of or within, ISO
- Sp1 (Sp1 transcription factor): involved in, IEP PMID:21893222
- Sp7 (Sp7 transcription factor): involved in, IEP PMID:21893222
- Tnfrsf11a (TNF receptor superfamily member 11A): involved in, IEP PMID:21893222
